pharynx development (GO:0060465)
Homo sapiens, miEAA, GO Annotations indirect mature

microRNAs (44):
- hsa-miR-124-3p
- hsa-miR-146a-3p
- hsa-miR-1470
- hsa-miR-155-5p
- hsa-miR-1976
- hsa-miR-2114-3p
- hsa-miR-26b-5p
- hsa-miR-3144-5p
- hsa-miR-3183
- hsa-miR-3191-3p
- hsa-miR-331-3p
- hsa-miR-3679-3p
- hsa-miR-3909
- hsa-miR-422a
- hsa-miR-4292
- hsa-miR-4446-5p
- hsa-miR-4652-5p
- hsa-miR-4667-3p
- hsa-miR-4667-5p
- hsa-miR-4700-5p
- hsa-miR-4723-3p
- hsa-miR-4728-3p
- hsa-miR-4766-5p
- hsa-miR-4790-3p
- hsa-miR-505-5p
- hsa-miR-628-5p
- hsa-miR-6769b-3p
- hsa-miR-6791-5p
- hsa-miR-6801-3p
- hsa-miR-6810-3p
- hsa-miR-6810-5p
- hsa-miR-6817-3p
- hsa-miR-6819-3p
- hsa-miR-6823-3p
- hsa-miR-6826-3p
- hsa-miR-6845-3p
- hsa-miR-6852-3p
- hsa-miR-6852-5p
- hsa-miR-6873-3p
- hsa-miR-6877-3p
- hsa-miR-7110-3p
- hsa-miR-7111-3p
- hsa-miR-744-5p
- hsa-miR-8089
